# MP_ABNORMAL_TRACHEA_DEVELOPMENT

Organism: Mus musculus
Source: MSigDB 2026.2.Mm, Mammalian Phenotype Ontology

aberrant formation or incomplete differentiation of the tube descending from the larynx and branching into the right and left main bronchi

Members (6):
Atmin, Fgf10, Fgfr2, Notum, Npas3, Rdh10

Exact source: MP:0013496
